Gene list: Myopia
Species: Homo sapiens
Database: Harmonizome dataset DISEASES Text-mining Gene-Disease Association Evidence Scores 2025
Description: A refractive error in which rays of light entering the EYE parallel to the optic axis are brought to a focus in front of the RETINA when accommodation (ACCOMMODATION, OCULAR) is relaxed. This results from an overly curved CORNEA or from the eyeball being too long from front to back. It is also called nearsightedness. (Experimental Factor Ontology, EFO_0003927)
Set type: disease
Association: gene-disease associations from automated text-mining of biomedical literature
Measurement: association by text-mining

Genes (978):
FBN1, NYX, COL2A1, ZNF644, CACNA1F, COL11A1, GJD2, PRSS56, P3H2, RPGR, ZC3H11B, OPN1LW, PAX6, OPN4, MYOC, ZNF469, SLC39A5, SCO2, LRIT3, COL9A1, PRIMPOL, COL11A2, GRM6, ADAMTS17, VSX1,
ADAMTS10, RDH5, LUM, COL9A2, VPS13B, OPN1MW, KERA, RASGRF1, TRPM1, CABP4, TGFB2, NDUFAF7, ARR3, ZMAT4, TGFB1, RPE65, SHISA6, LTBP2, ABCA4, ARMS2, OPN5, SNTB1, CNGB3, COL9A3, ADAMTSL4,
RHO, COL18A1, POLR3B, MMP2, COL1A1, SIX6, KCNQ5, FMOD, LRPAP1, LAMA1, CFH, LTBP3, GNAT2, CTNND2, LRP2, LOXL3, LAMA2, COL5A1, GPR179, AXL, CNGA3, GNAT1, POLR3A, DCN, PDE6C,
CLDN19, TSPAN12, GUCY2D, CRYGS, FGF2, PRDM5, VSX2, BLID, FBN2, UMODL1, ADAMTS18, GJA8, BEST1, TSPAN10, OPTC, PRPH2, ELN, POMGNT1, CMSS1, WDR36, CLDN16, CEP290, CRYBA1, TIMP2, SLITRK6,
VIPR2, BFSP2, IGF1, MAF, EYS, PDE6H, COL8A2, FOXE3, CRYBB1, RLBP1, CRYBA4, P4HA2, INS, FOXC1, CRYAA, RDH12, CRX, PDE6B, EGR1, CRYBB2, RPGRIP1, CCDC102B, KCNV2, BMP3, CYP1B1,
USH2A, TULP1, EPYC, LOXL1, MFRP, CBS, CRYGD, COL4A4, FN1, CPSF1, NR2E3, SMAD9, RBFOX1, COL8A1, TGFB3, RBP3, TMEM98, GPR143, FKTN, TGFBI, IL6, BMP4, OCA2, COL4A3, HSPG2,
BMP2, APLP2, CACNA2D4, CDS1, FRMD7, ATOH7, PRPF31, POMT1, GABRR1, POMT2, FAM161A, CNGB1, BGN, FNDC3B, TEX28, CLUL1, PRELP, AIPL1, PGF, GJA3, RS1, TIMP3, P3H1, MMP9, PITX2,
SLC4A11, BICC1, TMCO1, CHST14, ALB, VEGFB, GNB3, PLOD1, COL4A5, VIP, SLC2A10, EGF, EFEMP1, SLC24A1, PDE6G, ALDH1A2, COL5A2, COL4A1, CTSH, ZIC2, ADAMTSL2, GRK1, TGFBR1, IL1B, IQCB1,
OPTN, MIPEP, BFSP1, TNF, GAPDH, LAMA5, CDHR1, PDE6A, TGFBR2, TIMP1, KRT12, DAG1, COL3A1, OAT, OTX2, ACAN, HGF, IMPG2, DOCK9, LOX, GADD45G, FGF10, RP1L1, CYLC2, SLC39A13,
CHRNG, MIP, HIF1A, POLR3K, RGR, TTLL5, COL1A2, SLC35E2B, FZD4, HRK, NIPBL, ROM1, CRYBB3, PTPRR, BDNF, BBS1, VCAN, CPAMD8, GZF1, GRIA4, GOLGA8B, SAG, FKBP14, OFD1, TTC21B,
C1QTNF9B, ASB10, ADAMTS2, FGF7, P3H4, ACTB, PAX2, NDP, RGS9BP, DRD2, COL4A2, GDF6, TRIM8, IL1A, CAV2, ACE, SPATA7, CERKL, CHD7, FKRP, PITX3, CYP4V2, TDRD7, NID2, OSCAR,
NPLOC4, LRRC4C, FGF9, FGF8, MPDZ, PCARE, RAB3GAP1, UTS2B, SMAD3, CRP, NGF, ADAMTSL1, CCL2, FLT1, CNTF, RAB28, FGF17, FYRD1, DZIP1, RCC1L, PLEKHA7, BBS10, MYO7A, CRYBA2, CFB,
BMP7, FGF16, MMP3, FGF4, FGF5, NOS1, CNGA1, FGF3, FGF22, B3GALNT2, B4GALT7, CYP26A1, FGF6, PCMTD1, KDR, TBL1X, FGF20, EFNA5, FGF18, SLC6A1, DEPDC4, AGRN, SHH, AURKA, LRP5,
CRYAB, SIX3, PRPF3, LRAT, ADAMTS4, CACNA1D, EFEMP2, CRYGB, APOE, CHST6, OPN1SW, CRTAP, EDN1, TGFBR3, RDH8, CXCL8, MMP1, CRYGA, WNT7B, B3GLCT, THBS1, CTNNB1, TH, ZNF408, PGBD2,
MTHFR, RORB, COL6A1, AKT1, TJP2, COL15A1, SLITRK1, SIX1, CD55, AREG, BMP8A, EIF2AK3, DR1, JUN, MBTPS2, ACTA2, LNX1, FBLN1, BMP2K, LCA5, SOX2, GCG, FBLN5, CRYGN, TGIF1,
PXDN, CCN2, NID1, TOX, MYO1D, RIMS2, CHRM2, CYCS, IMPDH1, PPFIA2, PLAT, KCNJ13, FGF13, SERPINF1, IRX6, NAA10, LMBRD2, TJP1, EXOSC2, RBPMS, RARB, SFRP1, TMEM11, NEFL, LSMEM1,
SMC1A, SLC16A8, MYH11, MDFIC2, LTF, KRT3, CNNM4, FOS, DRD1, SLC38A8, PCDH15, PXDNL, FSCN2, TMTC2, RD3L, CDH23, ZNRF3, MATK, LCN1, COL6A2, NRXN1, MYRF, ATF6, TYR, GOLGA8A,
BMP8B, COL12A1, ICAM1, CHRM5, PRPF8, MTOR, SOD1, SLITRK2, GAS7, BBS9, NOS3, GLRA2, CACNA1E, HEYL, IL10, IGFBP3, CA8, XYLT1, DNAH9, PIK3CA, ACTC1, RPGRIP1L, PTGFR, NTF4, MERTK,
PIK3CG, BBS7, PDE11A, TTLL10, LRIT2, CAV1, APP, NMNAT1, OR6B3, ANGPT2, PIK3CB, CA5B, TRIM49B, LTBP1, SMAD2, PIK3CD, ADORA2A, BBS2, BBS12, CKM, ADAMTS19, CKMT1B, CKB, CKMT2, EGFLAM,
ASPH, CA14, OGN, HSF4, IFT140, NRL, FRMD4B, CA13, ARID1B, MYLK, IFNG, ATP6V0A2, PTPRB, TTR, BANF1, ZBTB14, MMP14, ZEB2, CA5A, PARL, NAA15, IRX3, ANKRD11, PLCE1, SCO1,
SIPA1L3, LOXHD1, CEP78, CADM1, ELP4, PPIP5K2, GNPTG, STRA6, BBS5, POU4F1, POU4F2, POMC, ALOX5AP, AGBL1, LPIN2, DNAH8, NXNL1, NF1, SMC3, SLC7A14, DIS3L, OPN3, POU6F2, LIPN, WHRN,
KCNMA1, EXOSC8, SLC5A7, PDE10A, RGS11, SLC14A2, LMX1B, ZBTB38, CLU, P3H3, WNT10A, PLG, IGF2, RCVRN, GLT8D2, LACTBL1, CMPK1, CA7, GFAP, ALDH3A1, RNMT, VAX2, SCYGR5, RSPO1, SCYGR7,
SMIM41, SPICP3, C1orf232, GMPPB, POTEC, WNT2B, PCDHB9, FBLN2, SEMA4A, ALMS1, ALDH1A3, KIF11, APOA1, CA3, CRIM1, CHM, PDGFRA, DACT1, CRACD, RXRA, TP53, PMM2, RHOA, TENM3, TYRP1,
POMGNT2, COL6A3, GMDS, TAC1, C3orf18, GJB2, C3, EMILIN2, SLC24A5, CA12, OCRL, B3GALT6, ALPG, MECP2, ABCC6, ST18, CAPN5, ANGPT1, CA6, CFI, SOX3, TLCD5, LINC02893, AGBL5, CASP3,
PROM1, SLC45A2, PRPF6, CFAP299, LGSN, PRPF4, DPM3, GJA1, VTN, VEGFD, WDR73, COL22A1, NFKB1, USH1C, ALDH3A2, DMD, HAS2, BMP1, CYLC1, DSE, PTPN11, IL17A, CHRM1, TFAP2A, MYOM1,
CRYGC, TNXB, NPHP1, EDNRB, CA1, NARF, FBN3, OSTF1, KCND2, ELOVL4, PRR12, SMAD4, SMIM36, FMR1, AKR1B1, TUBGCP6, EPHA2, RARS1, PTH, STAT3, MAPK3, GCNT2, PEPD, DPM2, CALB1,
DNASE2B, PLOD3, SALL1, VWF, C4A, SLC66A2, C2CD5, NOTCH1, PI15, MYH14, ZC3H11A, CD4, KCNJ10, FLNA, MFAP2, SNRNP200, BANP, LAMP2, REN, ANTXR2, TTC8, SIX4, RAX2, PEX7, GC,
GNB5, SLC16A12, NRXN2, RP9, CCNDBP1, IFT172, CDH17, POC1B, BBS4, LTBP4, CELF4, SLC6A3, PRKG1, EPO, CRPPA, TBK1, COL27A1, MYL12A, GPX3, CETP, AQP1, CLRN1, DOLK, ARHGEF12, VEGFC,
IMPG1, LAMA4, MFAP5, PLEKHA1, EHBP1L1, LRMDA, FZD5, SMAD6, AFAP1, ALDH18A1, CLDN14, COL4A6, GNB1, MED12, FAM163A, ALKAL2, SEC24D, TMDD1, MFN1, MPP4, RGS7, GUCA1B, ADAMTS16, CHAT, PTRH2,
RGS6, BCL2, OR4A47, CALM3, ADAMTS9, AIF1, IGFBP2, COL10A1, GLIS2, AHI1, PCCA, MANF, ADRA2A, RERE, MTR, RXYLT1, SERPINE1, MITF, GDNF, P4HA1, SPARC, CALML6, CALML4, HIVEP3, CNTN4,
SHOX, TXNRD2, CALML3, SBF1, CALML5, NPHP4, HTRA1, DISP3, POLR2C, ZNF664, GABBR1, EP300, ADAMTS8, C1QA, RRH, CREB1, CRY1, AGT, CALCR, OCM, LOXL4, EYA1, EXOSC3, LIPC, CHRND,
RD3, SRD5A3, CA2, CHRD, ADORA2B, OPA3, ABCC5, CHRM4, MAGEL2, UNC5D, TRPV4, LCK, FTO, IL4, IL2, GEN1, RASGEF1B, PRCD, GPT, SORD, TNFRSF21, TEK, MYEF2, ZEB1, CACNA1A,
ADAMTS6, GRIFIN, ADGRV1, PENK, GJB6, UBAP1L, ERCC6, ATXN2, FGFR2, LYSMD4, SRC, MRTFA, RAD21, TXN, SLC1A3, PDGFB, ENKD1, CACNA1C, LACRT, DHCR7, TCF4, SLC39A8, ATP1A3, OPN1MW2, SIX5,
MOG, TKTL1, STT3A, SYSRN, FGFR3, AP2M1, RABIF, RIMS1, GALK1, SOX9, MAOA, HPS5, APOB, GDF5, PTGDS, GPX8, PKNOX2, PER3, ADCYAP1, H1-5, POLI, DSG1, RGS12, ZNF676, TAPT1,
GPX7, CFAP410, FOXG1, FERMT2, FGF1, RAD51B, ITGB1, GPX6, GPX5, VBP1, ELFN1, RGS21, H1-1, OXT, UBE3A, CP, MYOF, GSN, MMP13, ASXL1, UFSP2, PRRC2C, KCNJ2, TLR4, DNAJC21,
GPX2, ASXL3, ACHE, CLIC2, PTH1R, ACKR1, SCYGR1, HSPA5, LIM2, MXRA7, PRKCA, CA4, GRM5, ZNF653, ABCA1, TEX29, SMAD7, CDH6, FOXO1, SHANK3, CDKN2B, FYB2, RCBTB1, DLG4, IDH3B,
VLDLR, FAM81A, TAB2, RTN4IP1, MMP7, RGS13, NFIB, PCDHA10, CXCL10, ESR1, HADHA, DHDDS, LOXL2, LARGE1, RGS20, ACE2, SERPING1, NKRF, KCNA3, OR10A6, FLRT3, ACTG1, ADORA1, UBE3B, POLR2A,
BSG, NBAS, PECAM1, GPR152, WT1, SMARCAL1, NR3C2, ITGAM, MMP10, RELN, KAT6B, ZNF513, LAMC1, HSPB9, NEUROD1, MAP7D1, GTF2A1L, CD44, COCH, TRPM6, CTSV, ALDH7A1, BPIFC, H3C13, H3-4,
ADGRG1, FGFR1, WNT3, SGSH, MICAL3, B3GAT3, H3C12, POTEF, RGS8, FAM111A, PRPS1L1, NPY, AMIGO2, CCNQ, P4HTM, ENO1, UNC119, PIK3C2A, ATP1A4, RIC1, WDPCP, PCDH19, SOS1, CRYZL1, CXCL12,
H3-5, EIF3K, ZNRD2
